WAY-629263
Homo sapiens, Probes & Drugs

Targets (7):
- ALDH1A1 (aldehyde dehydrogenase 1 family member A1): biochemical pActivity 4.4
- NFKB1 (nuclear factor kappa B subunit 1): biochemical pActivity 5.18
- NFKB2 (nuclear factor kappa B subunit 2): biochemical pActivity 5.18
- NPC1 (NPC intracellular cholesterol transporter 1): biochemical pActivity 6.2
- RAB9A (RAB9A, member RAS oncogene family): biochemical pActivity 6.4
- RELA (RELA proto-oncogene, NF-kB subunit): biochemical pActivity 5.18
- SMN1 (survival of motor neuron 1, telomeric): biochemical pActivity 4.9
